# negative regulation of viral process

Organism: Bos taurus
Source: Gene Ontology annotations
Aspect: biological process
Evidence codes: IEA electronic annotation

Any process that stops, prevents, or reduces the frequency, rate or extent of a multi-organism process in which a virus is a participant.

Genes annotated directly (2):
- APCS (amyloid P component, serum): involved in, IEA
- MBL2 (mannose binding lectin 2): involved in, IEA

Further genes annotated to more specific terms (41):
- LOC112441484 (interferon-induced transmembrane protein 3)
- APOBEC3H (apolipoprotein B mRNA editing enzyme catalytic subunit 3H)
- INPP5K (inositol polyphosphate-5-phosphatase K)
- CCL5 (C-C motif chemokine ligand 5)
- UBP1 (upstream binding protein 1)
- EIF2AK2 (eukaryotic translation initiation factor 2 alpha kinase 2)
- OAS2 (2'-5'-oligoadenylate synthetase 2)
- TRIM6 (tripartite motif containing 6)
- TRIM27 (tripartite motif containing 27)
- N4BP1 (NEDD4 binding protein 1)
- TRIM15 (tripartite motif containing 15)
- A0A3Q1MA43
- PROX1 (prospero homeobox 1)
- LOC112444847 (interferon-induced transmembrane protein 1)
- AICDA (activation induced cytidine deaminase)
- SHFL (shiftless antiviral inhibitor of ribosomal frameshifting)
- MX1 (MX dynamin like GTPase 1)
- RSAD2 (radical S-adenosyl methionine domain containing 2)
- MAVS (mitochondrial antiviral signaling protein)
- OAS1Y (2',5'-oligoadenylate synthetase 1, 40/46kDa)
- HMOX1 (heme oxygenase 1)
- HEXIM1 (HEXIM P-TEFb complex subunit 1)
- ZFP36 (ZFP36 ring finger protein)
- ZNFX1 (zinc finger NFX1-type containing 1)
- OASL (2'-5'-oligoadenylate synthetase like)
- APOBEC3Z1 (apolipoprotein B mRNA editing enzyme, catalytic polypeptide-like 3A)
- CSNK2B (casein kinase 2 beta)
- OAS1X (2',5'-oligoadenylate synthetase 1, 40/46kDa)
- ILF3 (interleukin enhancer binding factor 3)
- LARP7 (La ribonucleoprotein 7, transcriptional regulator)
- HMGA2 (high mobility group AT-hook 2)
- LOC100139670 (interferon-induced protein with tetratricopeptide repeats 1)
- ZC3HAV1 (zinc finger CCCH-type containing, antiviral 1)
- ISG20 (interferon stimulated exonuclease gene 20)
- ISG15 (ISG15 ubiquitin like modifier)
- SRPK1 (SRSF protein kinase 1)
- PTGDS (prostaglandin D2 synthase)
- PTX3 (pentraxin 3)
- ARK2N (arkadia (RNF111) N-terminal like PKA signaling regulator 2N)
- HMOX2 (heme oxygenase 2)
- IFIH1 (interferon induced with helicase C domain 1)

Identifier: GO:0048525
Parent terms: is a negative regulation of biological process; is a regulation of viral process
Regulates: negatively regulates viral process
Child terms with annotated genes: negative regulation of viral transcription (5); negative regulation by host of viral glycoprotein metabolic process (2); negative regulation of viral genome replication (30); negative regulation of viral life cycle (5); negative regulation of viral translation (1)
